AGMO (Homo sapiens): relations recorded in curated interaction databases

AGMO interacts with AQP6 (IntAct/BioGRID) [PMID 32296183]; WLS (IntAct) [PMID 31286866].